Gene set: filariasis
Species: Homo sapiens
Database: Harmonizome dataset DISEASES Text-mining Gene-Disease Association Evidence Scores
Description: A parasitic helminthiasis infectious disease that involves parasitic infection of the lymphatics and subcutaneous tissue by nematodes of the superfamily Filarioidea. (Human Disease Ontology, DOID_1080)
Set type: disease
Association: gene-disease associations from automated text-mining of biomedical literature
Measurement: association by text-mining

Genes (221):
SRCIN1, MFF, ONECUT3, NARS1, RBM33, IL5, KIF22, GSTA2, GSTA1, KRT31, GSTA3, GSTA4, SSPN, PMPCB, TNFRSF18, EPX, CALR, CSTF2, IL4, RNASE2, CD4, TLR2, TREH, SIRPA, GPT,
TLR1, TXN, HPGDS, TNFSF18, IL10, LGALS3BP, SAG, RNASE3, RPE, RPS13, SNIP1, ANOS1, NAPG, TLR4, RPS29, CD79A, CCL3, CTLA4, PSMC5, FEN1, APOD, SENP6, RBP3, SELENOI, NSUN2,
ZAN, NELFCD, CCL15, FCGR1BP, TKFC, RALA, MDH1, TGFB1, ARAP2, PRAMEF9, TPI1, IL2, CCL4, KIFBP, CCL24, CHIT1, ME2, ME1, CLC, PMF1, TES, RNF19B, LAP3, ASAP1, CLPP,
FOXP3, LARGE1, ACHE, PIKFYVE, HSPD1, PTDSS1, KLRA1P, ACP3, CHD7, MRO, KDR, TLR6, PRRC2A, ALAD, ABO, VEGFC, FAM131C, ME3, SRRM2, GLS2, CCDC27, DYNC1I2, MDH2, FCER2, ANGPTL6,
SHPK, SEPTIN2, TPO, TRO, NCF2, NBPF10, ALB, TLR9, SOCS5, P4HB, CCL17, CCL23, GRIK4, INA, SERPINB1, TNFSF14, HNRNPU, NBPF8, SNHG12, CSF2, GSR, TPM1, CCL13, PPT2, PODXL,
GAPDH, IFNG, PKD2L1, MPI, S100A9, LEMD3, ANK2, TNF, AARS1, LYVE1, CD80, RETNLB, FECH, GALE, ATP2C1, VEGFA, CFAP74, EGR3, MCM8, CCL22, BPGM, PGAM2, MYD88, FRY, IL6,
TIRAP, PPP3R1, MED28, CD69, TSPO, CD68, CTSG, BST2, CCL27, HLCS, PPP1R14A, EDN1, EFNA5, ICAM1, PFKM, PGAM1, IL7R, DES, TIPARP, TRIM37, SIL1, NEDD4, BBOX1, IDH2, MAP9,
STAB2, ANGPT1, TBX21, AGA, CES1, SI, TARP, ALPG, SPAG9, ALPP, ALPL, CST4, PRSS21, ANO1, TPT1, AMD1, HP, HPR, TRAC, PON1, HSP90AA1, TNNI3, CCL4L2, CD48, MPO,
LST1, CCL4L1, GLB1, SIRT5, CD38, MB, GZMA, PTGDR, CDIPT, TNNT2, EPGN, CCL7, IFNGR1, GPER1, NONO, SERPINB6, HLA-DQA1, HLA-DQA2, GUSB, NEFH, DSG1
